# SNU-16

Organism: Homo sapiens
Source: Harmonizome dataset Sanger Dependency Map Cancer Cell Line Proteomics
Set type: cell line
Association: gene-cell line associations by differential expression of genes across cell lines
Measurement: protein expression by mass spectrometry

cell line derived from Gastric Carcinoma Metastasis (Cell Model Passports, SIDM01145)

Higher abundance (99):
AASS, ACSS2, ACY1, AGR2, APIP, ASCC1, ASL, ASNS, ATG16L1, ATP6AP2, BZW2, C1orf116, CDC42EP5, CMBL, CNTLN, COL12A1, COMMD9, CXXC1, DNAJA2, DNAJC2, DNM2, DNM3, DNPEP, EIF5, ENO3,
ENTPD2, FCGBP, FDFT1, FGFR2, GALK2, GEMIN8, GFPT1, GLUL, GMDS, GMEB1, GNPNAT1, GPD1L, HACD3, HEATR3, HMGCS1, HPDL, IDH1, IMPA2, IMPDH1, ITPA, ITPK1, LENG9, LGALS4, LOC105375230, LRRK1,
LYPLA2, MAP3K3, MAPK3, MAPKAPK5, ME1, MED22, MTMR1, MTPAP, MVD, MYEF2, MYO6, NOB1, NSUN2, NTF3, OR8B8, P3H2, PAM, PCBD1, PDHX, PLCB3, PLPP6, PNP, POF1B, POLR1C, QTRT1,
RAB27A, REG4, REPIN1, RFC2, RNPEP, RPL18A, RPS15, RPS27, SACK1D, SH3BGRL2, SH3BGRL3, SNU13, SORD, SRI, ST6GALNAC1, STARD10, TBC1D13, TRPV2, UCHL5, UGDH, VASP, VPS13C, WBP4, WDR11

Lower abundance (98):
- NUF2 (NUF2 component of NDC80 kinetochore complex)
- DNAJB14 (DnaJ heat shock protein family (Hsp40) member B14)
- RBM4 (RNA binding motif protein 4)
- DIAPH3 (diaphanous related formin 3)
- EMG1 (EMG1 N1-specific pseudouridine methyltransferase)
- SIX1 (SIX homeobox 1)
- NUP43 (nucleoporin 43)
- SDF2L1 (stromal cell derived factor 2 like 1)
- TAB1 (TGF-beta activated kinase 1 (MAP3K7) binding protein 1)
- SFXN1 (sideroflexin 1)
- ARL6IP6 (ARF like GTPase 6 interacting protein 6)
- PYGL (glycogen phosphorylase L)
- SAC3D1 (SAC3 domain containing 1)
- PRKD2 (protein kinase D2)
- CTCF (CCCTC-binding factor)
- MTCH1 (mitochondrial carrier 1)
- UBA52 (ubiquitin A-52 residue ribosomal protein fusion product 1)
- IKZF3 (IKAROS family zinc finger 3)
- TSPYL5 (TSPY like 5)
- PPFIBP1 (PPFIB scaffold protein 1)
- WRAP73 (WD repeat containing, antisense to TP73)
- TMED7 (transmembrane p24 trafficking protein 7)
- LAMTOR1 (late endosomal/lysosomal adaptor, MAPK and MTOR activator 1)
- SFXN3 (sideroflexin 3)
- RBM22 (RNA binding motif protein 22)
- HSPA13 (heat shock protein family A (Hsp70) member 13)
- F3 (coagulation factor III, tissue factor)
- ITSN2 (intersectin 2)
- EEFSEC (eukaryotic elongation factor, selenocysteine-tRNA specific)
- SLMAP (sarcolemma associated protein)
- MARVELD2 (MARVEL domain containing 2)
- PNKD (PNKD metallo-beta-lactamase domain containing)
- HMGN2 (high mobility group nucleosomal binding domain 2)
- FADD (Fas associated via death domain)
- FXR1 (FMR1 autosomal homolog 1)
- SLC6A16 (solute carrier family 6 member 16)
- VPS37C (VPS37C subunit of ESCRT-I)
- PPP1R12A (protein phosphatase 1 regulatory subunit 12A)
- FSCN1 (fascin actin-bundling protein 1)
- VAMP3 (vesicle associated membrane protein 3)
- CCDC175 (coiled-coil domain containing 175)
- SCD (stearoyl-CoA desaturase)
- BRD8 (bromodomain containing 8)
- LRP10 (LDL receptor related protein 10)
- CTSA (cathepsin A)
- NDUFB7 (NADH:ubiquinone oxidoreductase subunit B7)
- ZNF106 (zinc finger protein 106)
- MRPL30 (mitochondrial ribosomal protein L30)
- DAP3 (death associated protein 3)
- EBAG9 (estrogen receptor binding site associated antigen 9)
- PBXIP1 (PBX homeobox interacting protein 1)
- KIF20B (kinesin family member 20B)
- MRPS18C (mitochondrial ribosomal protein S18C)
- LEMD3 (LEM domain containing 3)
- HMGN1 (high mobility group nucleosome binding domain 1)
- BLTP2 (bridge-like lipid transfer protein family member 2)
- LTN1 (listerin E3 ubiquitin protein ligase 1)
- OCIAD1 (OCIA domain containing 1)
- TMEM192 (transmembrane protein 192)
- ISCA2 (iron-sulfur cluster assembly 2)
- ADAP1 (ArfGAP with dual PH domains 1)
- ATP2A3 (ATPase sarcoplasmic/endoplasmic reticulum Ca2+ transporting 3)
- HLA-E (major histocompatibility complex, class I, E)
- SHOC2 (SHOC2 leucine rich repeat scaffold protein)
- LOC105373961
- ZNF22 (zinc finger protein 22)
- CACUL1 (CDK2 associated cullin domain 1)
- TP53I3 (tumor protein p53 inducible protein 3)
- SON (SON DNA and RNA binding protein)
- MEF2D (myocyte enhancer factor 2D)
- RABEP2 (rabaptin, RAB GTPase binding effector protein 2)
- BMP2K (BMP2 inducible kinase)
- WARS2 (tryptophanyl tRNA synthetase 2, mitochondrial)
- SS18 (SS18 subunit of BAF chromatin remodeling complex)
- BCAS2 (BCAS2 pre-mRNA processing factor)
- BEND3 (BEN domain containing 3)
- COA4 (cytochrome c oxidase assembly factor 4 homolog)
- ATRX (ATRX chromatin remodeler)
- RBM5 (RNA binding motif protein 5)
- WDR37 (WD repeat domain 37)
- GNAI2 (G protein subunit alpha i2)
- FCRLA (Fc receptor like A)
- NDUFV3 (NADH:ubiquinone oxidoreductase subunit V3)
- HIGD2A (HIG1 hypoxia inducible domain family member 2A)
- LOC105369341 (uncharacterized LOC105369341)
- UBXN7 (UBX domain protein 7)
- SPAG7 (sperm associated antigen 7)
- RAB21 (RAB21, member RAS oncogene family)
- ZNF671 (zinc finger protein 671)
- LMCD1 (LIM and cysteine rich domains 1)
- PLEKHA1 (pleckstrin homology domain containing A1)
- XIAP (X-linked inhibitor of apoptosis)
- M6PR (mannose-6-phosphate receptor, cation dependent)
- NXF1 (nuclear RNA export factor 1)
- TACO1 (translational activator of cytochrome c oxidase I)
- IFT122 (intraflagellar transport 122)
- KIFBP (kinesin family binding protein)
- HERC4 (HECT and RLD domain containing E3 ubiquitin protein ligase 4)

Link: https://cellmodelpassports.sanger.ac.uk/passports/SIDM01145
